# Inflammatory Breast Neoplasms

Organism: Rattus norvegicus
Source: Rat Genome Database disease ontology annotations
Evidence codes: ISO sequence orthology

Metastatic breast cancer characterized by EDEMA and ERYTHEMA of the affected breast due to LYMPHATIC METASTASIS and eventual obstruction of LYMPHATIC VESSELS by the cancer cells.

Genes annotated directly (3):
- Alk (ALK receptor tyrosine kinase): ISO from CTD PMID:22215853
- Ccl2 (C-C motif chemokine ligand 2): ISO from CTD PMID:32512068
- Ctsb (cathepsin B): ISO from CTD PMID:32512068

Identifier: DOID:9006684
Synonyms: inflammatory breast cancer; Inflammatory Breast Cancer (IBC); Inflammatory Breast Cancers; inflammatory breast neoplasm
Parent terms: is a Breast Neoplasms
